Organism: Homo sapiens
Source: Harmonizome dataset Kinase Library Serine Threonine Kinome Atlas
Set type: kinase
Association: substrate-kinase associations from high-thorughput phosphoproteomics data
Measurement: protein phosphorylation by PSPA

Genes (100):
PPP1R8, RACGAP1, YES1, NFE2L2, ZRSR2, AIP, SRSF7, SRC, AKAP17A, KBTBD11, RPS14, TOR4A, MC4R, PRICKLE1, ANKRD12, TRAT1, RET, VRK2, FFAR4, AP1M2, AP1M1, PKP4, PKP2, NECTIN4, PTGDR2,
CERT1, RTTN, UBE4B, ADGRG6, MYH2, MYH3, MYH1, MYH6, MYH7, MYH4, GORAB, CWF19L2, RPL26, HSP90AA1, HSP90AB1, GRB2, CYP3A4, ZNF22, MOB3A, THOC5, SFPQ, FAM133B, SRGAP2, ABR, YIPF5,
ILF3, DKC1, SV2A, GRIN1, PNP, ARHGAP21, NUP85, MTCL2, TBCB, CEP170, GPATCH11, PRKD3, PRKD2, PRKD1, ADSL, SUPT5H, KLC2, TICRR, ITGB5, SLC45A4, P2RY14, ATRX, SHOC2, PDXDC1, FOXO3,
EIF3A, CDK12, PTK2, NKTR, LATS2, LATS1, HEPH, TNS3, TJP2, TJP1, RPL26L1, HSP90B1, MPZ, ATP2A3, ANXA6, PPP1R12A, ZNF407, SMTN, DEF6, EIF2S1, WAC, FTSJ3, ATP2A1, ATP2A2, EPS8

Set: HRI
eukaryotic translation initiation factor 2-alpha kinase 1. The protein encoded by this gene acts at the level of translation initiation to downregulate protein synthesis in response to stress. The encoded protein is a kinase that can be inactivated by hemin. Two transcript variants encoding different isoforms have been found for this gene. [provided by RefSeq, Aug 2008] (NCBI Entrez Gene Database, 27102)
